# cone-rod dystrophy 7

Organism: Rattus norvegicus
Source: Rat Genome Database disease ontology annotations
Evidence codes: ISO sequence orthology

A cone-rod dystrophy that has material basis in variation in the chromosome region 6q13.

Genes annotated directly (1):
- Rims1 (regulating synaptic membrane exocytosis 1): ISO from ClinVar PMID:25741868

Identifier: DOID:0111012
Synonyms: CORD7
Parent terms: is a cone-rod dystrophy; is a retinitis pigmentosa
